Organism: Oryza sativa
Source: Plant Cell Marker DataBase (part 3 of 3)
Tissue: leaf

Markers, scrna-seq evidence, continued:
LOC_Os02g49800, LOC_Os07g43740, LOC_Os01g56080, LOC_Os04g52300, LOC_Os01g52214, LOC_Os01g72910, LOC_Os01g13420, LOC_Os08g02460, LOC_Os05g33550, LOC_Os02g42320, LOC_Os02g21890, LOC_Os05g46450, LOC_Os04g42310, LOC_Os08g12830, LOC_Os09g32360, LOC_Os02g36550, LOC_Os08g44380, LOC_Os01g16152, LOC_Os09g25320, LOC_Os03g43720, LOC_Os04g33220, LOC_Os11g36470, LOC_Os08g31860, LOC_Os08g01770, LOC_Os03g03640,
LOC_Os04g35300, LOC_Os08g35710, LOC_Os03g50410, LOC_Os02g45180, LOC_Os01g52460, LOC_Os05g03140, LOC_Os02g32110, LOC_Os09g39430, LOC_Os02g13270, LOC_Os01g56100, LOC_Os10g35370, LOC_Os05g44300, LOC_Os10g41710, LOC_Os08g36774, LOC_Os01g15290, LOC_Os11g41900, LOC_Os02g13300, LOC_Os06g10520, LOC_Os05g51540, LOC_Os03g52880, LOC_Os09g20900, LOC_Os06g07560, LOC_Os04g17479, LOC_Os01g70090, LOC_Os02g08370,
LOC_Os07g08760, LOC_Os03g05980, LOC_Os08g17160, LOC_Os07g39220, LOC_Os07g40630, LOC_Os04g38750, LOC_Os08g01890, LOC_Os03g61710, LOC_Os04g27060, LOC_Os08g38220, LOC_Os10g30080, LOC_Os02g35170, LOC_Os04g50204, LOC_Os03g55850, LOC_Os05g02070, LOC_Os11g07100, LOC_Os12g15470, LOC_Os09g19750, LOC_Os11g34460, LOC_Os09g30300, LOC_Os07g38620, LOC_Os01g56180, LOC_Os05g01020, LOC_Os05g49780, LOC_Os03g14170,
LOC_Os04g47180, LOC_Os01g24690, LOC_Os08g37720, LOC_Os03g16220, LOC_Os05g44050, LOC_Os01g72330, LOC_Os06g36490, LOC_Os07g02460, LOC_Os08g37444, LOC_Os04g38970, LOC_Os09g34340, LOC_Os03g12390, LOC_Os07g49520, LOC_Os03g63400, LOC_Os01g73990, LOC_Os10g38340, LOC_Os05g28730, LOC_Os01g40760, LOC_Os01g11340, LOC_Os02g07010, LOC_Os04g34450, LOC_Os08g44480, LOC_Os05g33100, LOC_Os09g03210, LOC_Os06g12220,
LOC_Os02g21920, LOC_Os03g39820, LOC_Os02g21240, LOC_Os01g03360, LOC_Os09g22505, LOC_Os08g35190, LOC_Os04g28420, LOC_Os05g09440, LOC_Os05g28480, LOC_Os01g65700, LOC_Os10g28230, LOC_Os04g40180, LOC_Os01g21960, LOC_Os01g48960, LOC_Os02g30320, LOC_Os04g39660, LOC_Os02g41904, LOC_Os07g09000, LOC_Os03g45420, LOC_Os07g42740, LOC_Os05g40630, LOC_Os01g06640, LOC_Os06g46372, LOC_Os04g51940, LOC_Os12g32240,
LOC_Os09g35010, LOC_Os11g07680, LOC_Os01g72520, LOC_Os02g26790, LOC_Os02g05030, LOC_Os03g14530, LOC_Os03g01210, LOC_Os01g13700, LOC_Os01g10950, LOC_Os05g34070, LOC_Os08g15050, LOC_Os06g15400, LOC_Os03g45344, LOC_Os02g42590, LOC_Os01g09020, LOC_Os04g39700, LOC_Os04g31110, LOC_Os04g57630, LOC_Os10g36650, LOC_Os03g02040, LOC_Os06g07030, LOC_Os06g40650, LOC_Os02g13950, LOC_Os07g22680, LOC_Os10g05990,
LOC_Os05g29170, LOC_Os02g42540, LOC_Os11g06890, LOC_Os07g36600, LOC_Os12g42230, LOC_Os01g62620, LOC_Os11g09940, LOC_Os04g01540, LOC_Os06g11170, LOC_Os04g02354, LOC_Os11g24560, LOC_Os04g45910, LOC_Os12g06780, LOC_Os02g20860, LOC_Os03g32499, LOC_Os05g36110, LOC_Os10g33810, LOC_Os03g31026, LOC_Os05g05560, LOC_Os08g01530, LOC_Os05g09500, LOC_Os02g55600, LOC_Os02g54470, LOC_Os03g61810, LOC_Os05g01270,
LOC_Os01g45250, LOC_Os02g03110, LOC_Os09g36920, LOC_Os06g35520, LOC_Os03g52980, LOC_Os11g29240, LOC_Os05g04150, LOC_Os05g01280, LOC_Os05g38120, LOC_Os08g44680, LOC_Os02g44870, LOC_Os02g26810, LOC_Os06g51060, LOC_Os02g45660, LOC_Os05g12481, LOC_Os03g15720, LOC_Os02g04460, LOC_Os03g11340, LOC_Os04g49210, LOC_Os10g23310, LOC_Os01g68300, LOC_Os01g17010, LOC_Os02g51370, LOC_Os01g12730, LOC_Os08g14580,
LOC_Os02g42990, LOC_Os02g21970, LOC_Os02g50240, LOC_Os06g04470, LOC_Os02g36974, LOC_Os05g04490, LOC_Os07g07270, LOC_Os09g32800, LOC_Os02g19820, LOC_Os12g29670, LOC_Os01g54540, LOC_Os01g43360, LOC_Os08g39310, LOC_Os01g45110, LOC_Os01g35040, LOC_Os06g38940, LOC_Os04g44650, LOC_Os08g05480, LOC_Os02g35640, LOC_Os08g15204, LOC_Os05g35970, LOC_Os07g34650, LOC_Os03g44820, LOC_Os03g57460, LOC_Os05g05740,
LOC_Os08g03290, LOC_Os05g46280, LOC_Os06g40740, LOC_Os01g15260, LOC_Os01g14850, LOC_Os01g71280, LOC_Os02g51740, LOC_Os07g34620, LOC_Os06g07600, LOC_Os02g33080, LOC_Os09g12570, LOC_Os01g33050, LOC_Os06g50650, LOC_Os09g15044, LOC_Os07g48430, LOC_Os03g55420, LOC_Os05g34700, LOC_Os10g08011, LOC_Os08g10480, LOC_Os01g07960, LOC_Os02g42890, LOC_Os07g02210, LOC_Os02g10310, LOC_Os01g48360, LOC_Os01g03650,
LOC_Os01g35990, LOC_Os10g37480, LOC_Os07g05880, LOC_Os12g08730, LOC_Os06g16260, LOC_Os03g58580, LOC_Os03g60340, LOC_Os02g56140, LOC_Os03g37490, LOC_Os06g08080, LOC_Os01g73230, LOC_Os11g23080, LOC_Os05g47890, LOC_Os12g33946, LOC_Os03g55430, LOC_Os03g27260, LOC_Os01g53294, LOC_Os09g07830, LOC_Os01g42970, LOC_Os04g55250, LOC_Os03g22770, LOC_Os10g34670, LOC_Os04g48130, LOC_Os09g33820, LOC_Os03g13200,
LOC_Os01g64410, LOC_Os02g52940, LOC_Os03g10510, LOC_Os03g63140, LOC_Os09g38020, LOC_Os08g44370, LOC_Os02g38210, LOC_Os01g61610, LOC_Os02g13870, LOC_Os01g31690, LOC_Os07g10770, LOC_Os03g13870, LOC_Os02g47190, LOC_Os05g08900, LOC_Os01g12190, LOC_Os03g62630, LOC_Os02g27480, LOC_Os03g04430, LOC_Os10g41020, LOC_Os06g05000, LOC_Os06g09830, LOC_Os05g07860, LOC_Os06g47230, LOC_Os10g31780, LOC_Os07g33680,
LOC_Os07g02810, LOC_Os07g35380, LOC_Os06g05860, LOC_Os07g31720, LOC_Os06g48720, LOC_Os09g35690, LOC_Os02g57250, LOC_Os12g03060, LOC_Os05g03760, LOC_Os02g50830, LOC_Os01g37350, LOC_Os08g13920, LOC_Os11g30430, LOC_Os07g44004, LOC_Os03g58050, LOC_Os01g15320, LOC_Os11g29700, LOC_Os05g01560, LOC_Os05g50810, LOC_Os11g34230, LOC_Os01g68589, LOC_Os01g48130, LOC_Os07g39510, LOC_Os05g06500, LOC_Os03g63770,
LOC_Os07g08000, LOC_Os10g31950, LOC_Os03g61500, LOC_Os01g12200, LOC_Os08g21760, LOC_Os03g46730, LOC_Os08g45040, LOC_Os03g29184, LOC_Os03g59170, LOC_Os01g73570, LOC_Os04g52700, LOC_Os01g58380, LOC_Os04g51630, LOC_Os09g28760, LOC_Os08g06550, LOC_Os01g54080, LOC_Os09g25850, LOC_Os06g49890, LOC_Os02g21280, LOC_Os01g55340, LOC_Os08g05660, LOC_Os05g47650, LOC_Os09g35630, LOC_Os02g55980, LOC_Os07g49270,
LOC_Os08g04840, LOC_Os02g01720, LOC_Os02g16550, LOC_Os09g28019, LOC_Os03g49510, LOC_Os02g30630, LOC_Os01g14790, LOC_Os02g47610, LOC_Os08g14440, LOC_Os05g01380, LOC_Os09g39540, LOC_Os02g44820, LOC_Os06g37180, LOC_Os11g47820, LOC_Os07g07000, LOC_Os02g13850, LOC_Os05g04380, LOC_Os06g41360, LOC_Os04g38410, LOC_Os07g44650, LOC_Os02g30050, LOC_Os02g50600, LOC_Os01g66720, LOC_Os04g01570, LOC_Os02g09630,
LOC_Os03g02260, LOC_Os03g60840, LOC_Os09g34150, LOC_Os03g06580, LOC_Os09g26960, LOC_Os03g10650, LOC_Os07g38540, LOC_Os05g36290, LOC_Os04g31340, LOC_Os02g07260, LOC_Os05g39580, LOC_Os10g40420, LOC_Os02g42740, LOC_Os09g24590, LOC_Os05g27100, LOC_Os01g73200, LOC_Os03g03164, LOC_Os08g40690, LOC_Os01g03980, LOC_Os01g07780, LOC_Os11g36340, LOC_Os01g43420, LOC_Os08g06020, LOC_Os03g17790, LOC_Os07g46555,
LOC_Os05g42000, LOC_Os03g38520, LOC_Os06g45890, LOC_Os02g52670, LOC_Os06g40704, LOC_Os04g41910, LOC_Os04g30760, LOC_Os07g47710, LOC_Os03g43910, LOC_Os06g51260, LOC_Os05g37930, LOC_Os02g42374, LOC_Os03g50440, LOC_Os11g14190, LOC_Os02g39160, LOC_Os02g55689, LOC_Os05g10414, LOC_Os09g00999, LOC_Os12g25090, LOC_Os12g22145, LOC_Os07g07280, LOC_Os07g12150, LOC_Os09g28570, LOC_Os11g28600, LOC_Os10g37830,
LOC_Os03g16980, LOC_Os07g42520, LOC_Os10g05069, LOC_Os03g47034, LOC_Os06g12580, LOC_Os08g34140, LOC_Os07g03810, LOC_Os03g48930, LOC_Os05g48340, LOC_Os05g03910, LOC_Os05g11990, LOC_Os12g32986, LOC_Os03g20730, LOC_Os01g74650, LOC_Os08g09240, LOC_Os07g06550, LOC_Os07g09060, LOC_Os09g25560, LOC_Os10g39010, LOC_Os12g34092, LOC_Os03g56670, LOC_Os04g05650, LOC_Os06g39344, LOC_Os05g30980, LOC_Os06g22654,
LOC_Os06g05520, LOC_Os04g42620, LOC_Os07g28644, LOC_Os05g28630, LOC_Os03g02710, LOC_Os08g01290, LOC_Os01g63580, LOC_Os01g08440, LOC_Os01g68810, LOC_Os03g03410, LOC_Os05g51140, LOC_Os03g01770, LOC_Os01g15010, LOC_Os05g10650, LOC_Os01g58022, LOC_Os02g42230, LOC_Os11g18947, LOC_Os06g14240, LOC_Os02g10510, LOC_Os02g57510, LOC_Os06g18820, LOC_Os03g40270, LOC_Os07g29320, LOC_Os08g03370, LOC_Os05g48690,
LOC_Os08g01900, LOC_Os06g07820, LOC_Os03g47550, LOC_Os03g14000, LOC_Os03g45170, LOC_Os10g39220, LOC_Os06g02380, LOC_Os01g48760, LOC_Os07g36080, LOC_Os07g48830, LOC_Os09g25060, LOC_Os10g14194, LOC_Os10g41510, LOC_Os12g33240, LOC_Os01g73450, LOC_Os04g56670, LOC_Os10g41370, LOC_Os02g41954, LOC_Os09g10940, LOC_Os02g45930, LOC_Os05g46480, LOC_Os12g35640, LOC_Os05g48850, LOC_Os04g16450, LOC_Os05g05290,
LOC_Os05g44270, LOC_Os01g05650, LOC_Os01g04050, LOC_Os12g09280, LOC_Os03g14590, LOC_Os07g46750, LOC_Os11g03730, LOC_Os01g58890, LOC_Os09g38070, LOC_Os03g60560, LOC_Os04g32270, LOC_Os05g39960, LOC_Os10g37660, LOC_Os07g48550, LOC_Os04g44870, LOC_Os05g11550, LOC_Os01g48280, LOC_Os09g38750, LOC_Os06g13830, LOC_Os12g42420, LOC_Os02g32814, LOC_Os04g02050, LOC_Os02g06090, LOC_Os04g05080, LOC_Os04g55159,
LOC_Os11g40070, LOC_Os11g01880, LOC_Os01g07410, LOC_Os01g62950, LOC_Os06g29804, LOC_Os01g32800, LOC_Os02g55920, LOC_Os06g06360, LOC_Os03g20630, LOC_Os01g04950, LOC_Os12g30540, LOC_Os05g49420, LOC_Os01g03740, LOC_Os01g47490, LOC_Os01g50450, LOC_Os02g51470, LOC_Os05g38630, LOC_Os06g01390, LOC_Os06g36560, LOC_Os03g55800, LOC_Os05g48010, LOC_Os04g57790, LOC_Os01g24680, LOC_Os03g03980, LOC_Os02g48860,
LOC_Os05g25640, LOC_Os11g26790, LOC_Os12g07820, LOC_Os03g15940, LOC_Os11g37900, LOC_Os05g08840, LOC_Os07g05950, LOC_Os03g20100, LOC_Os02g50845, LOC_Os04g51160, LOC_Os12g39320, LOC_Os01g52864, LOC_Os10g10870, LOC_Os12g10650, LOC_Os03g61019, LOC_Os05g33210, LOC_Os01g14440, LOC_Os03g07300, LOC_Os08g06430, LOC_Os12g43930, LOC_Os03g38000, LOC_Os03g03450, LOC_Os05g25390, LOC_Os01g53710, LOC_Os01g47740,
LOC_Os03g53340, LOC_Os07g43470, LOC_Os05g44340, LOC_Os04g56450, LOC_Os11g11490, LOC_Os01g51670, LOC_Os09g23894, LOC_Os01g14670, LOC_Os01g65670, LOC_Os05g30030, LOC_Os08g33140, LOC_Os07g44310, LOC_Os06g48590, LOC_Os02g06520, LOC_Os06g09820, LOC_Os06g04580, LOC_Os11g01890, LOC_Os07g44890, LOC_Os03g22950, LOC_Os09g19910, LOC_Os10g40410, LOC_Os06g35730, LOC_Os05g41900, LOC_Os07g42940, LOC_Os05g51700,
LOC_Os01g27590, LOC_Os11g05240, LOC_Os01g04360, LOC_Os06g01210, LOC_Os11g20330, LOC_Os07g09140, LOC_Os06g47350, LOC_Os03g49640, LOC_Os05g49410, LOC_Os01g71050, LOC_Os10g32760, LOC_Os01g36620, LOC_Os03g56540, LOC_Os11g47560, LOC_Os10g31820, LOC_Os09g16760, LOC_Os05g33510, LOC_Os01g42820, LOC_Os01g47680, LOC_Os10g42840, LOC_Os04g49954, LOC_Os06g48600, LOC_Os02g50810, LOC_Os12g26220, LOC_Os02g05710,
LOC_Os06g38960, LOC_Os03g31490, LOC_Os03g61670, LOC_Os04g49370, LOC_Os09g31490, LOC_Os01g07970, LOC_Os05g43820, LOC_Os09g36350, LOC_Os03g20500, LOC_Os04g01300, LOC_Os08g07300, LOC_Os01g16030, LOC_Os03g61970, LOC_Os02g34430, LOC_Os05g51830, LOC_Os03g36080, LOC_Os05g09550, LOC_Os05g48030, LOC_Os04g44590, LOC_Os01g64970, LOC_Os04g39150, LOC_Os03g48940, LOC_Os03g45390, LOC_Os12g12880, LOC_Os10g21130,
LOC_Os09g35920, LOC_Os05g30500, LOC_Os03g35600, LOC_Os07g34730, LOC_Os03g12990, LOC_Os12g31830, LOC_Os01g72430, LOC_Os12g10200, LOC_Os01g61640, LOC_Os02g46650, LOC_Os09g21470, LOC_Os01g02290, LOC_Os01g51030, LOC_Os03g03360, LOC_Os11g04990, LOC_Os06g03660, LOC_Os04g58280, LOC_Os07g48510, LOC_Os11g02480, LOC_Os07g06680, LOC_Os04g57850, LOC_Os11g01740, LOC_Os05g34270, LOC_Os06g47200, LOC_Os06g28950,
LOC_Os07g12340, LOC_Os02g42220, LOC_Os12g39090, LOC_Os08g32870, LOC_Os03g25270, LOC_Os02g16500, LOC_Os12g05440, LOC_Os05g23860, LOC_Os04g53606, LOC_Os06g13940, LOC_Os12g36850, LOC_Os02g18410, LOC_Os06g46900, LOC_Os05g10210, LOC_Os05g25400, LOC_Os02g54890, LOC_Os05g41460, LOC_Os11g11020, LOC_Os08g06415, LOC_Os05g48630, LOC_Os03g16140, LOC_Os07g33280, LOC_Os06g43710, LOC_Os03g16120, LOC_Os03g12460,
LOC_Os02g13530, LOC_Os03g54980, LOC_Os04g33440, LOC_Os10g41440, LOC_Os05g49270, LOC_Os09g10000, LOC_Os01g15350, LOC_Os09g37510, LOC_Os01g46380, LOC_Os07g45320, LOC_Os02g07040, LOC_Os07g46700, LOC_Os06g08400, LOC_Os02g25580, LOC_Os09g09690, LOC_Os02g47650, LOC_Os04g39010, LOC_Os05g01090, LOC_Os09g09650, LOC_Os06g06250, LOC_Os04g51270, LOC_Os03g19840, LOC_Os03g15460, LOC_Os06g49030, LOC_Os06g48180,
LOC_Os06g39470, LOC_Os08g25720, LOC_Os03g63540, LOC_Os11g07020, LOC_Os08g15040, LOC_Os03g19720, LOC_Os03g61470, LOC_Os01g46610, LOC_Os02g08364, LOC_Os08g33680, LOC_Os01g54370, LOC_Os06g35910, LOC_Os02g52860, LOC_Os11g04210, LOC_Os03g49430, LOC_Os03g01130, LOC_Os04g52770, LOC_Os05g48820, LOC_Os01g42950, LOC_Os01g01660, LOC_Os06g50390, LOC_Os04g50970, LOC_Os02g57260, LOC_Os05g45030, LOC_Os02g04450,
LOC_Os07g46390, LOC_Os02g15930, LOC_Os01g63230, LOC_Os04g44510, LOC_Os03g60480, LOC_Os12g32280, LOC_Os03g19270, LOC_Os03g49710, LOC_Os03g10640, LOC_Os04g34100, LOC_Os03g62910, LOC_Os02g46030, LOC_Os04g48750, LOC_Os01g64250, LOC_Os04g57160, LOC_Os02g51300, LOC_Os06g49480, LOC_Os12g01530, LOC_Os01g08260, LOC_Os04g54310, LOC_Os01g43330, LOC_Os08g05830, LOC_Os03g44484, LOC_Os06g41240, LOC_Os08g34580,
LOC_Os06g39624, LOC_Os03g10870, LOC_Os02g38410, LOC_Os09g30490, LOC_Os12g23280, LOC_Os11g34720, LOC_Os01g55799, LOC_Os01g70180, LOC_Os08g02860, LOC_Os07g13270, LOC_Os11g14544, LOC_Os03g16860, LOC_Os01g22990, LOC_Os03g61240, LOC_Os02g31100, LOC_Os01g01450, LOC_Os09g28440, LOC_Os11g44940, LOC_Os05g32860, LOC_Os07g49330, LOC_Os11g30360, LOC_Os01g16650, LOC_Os03g58520, LOC_Os05g01140, LOC_Os01g05060,
LOC_Os06g01500, LOC_Os01g54400, LOC_Os02g46640, LOC_Os11g43900, LOC_Os10g31000, LOC_Os02g45540, LOC_Os04g35180, LOC_Os01g18120, LOC_Os03g38590, LOC_Os10g20600, LOC_Os10g37570, LOC_Os06g02220, LOC_Os12g37510, LOC_Os10g32980, LOC_Os01g58130, LOC_Os12g01370, LOC_Os04g35560, LOC_Os01g61500, LOC_Os03g12238, LOC_Os05g43252, LOC_Os08g01670, LOC_Os04g01980, LOC_Os01g13660, LOC_Os01g54700, LOC_Os09g14610,
LOC_Os08g38270, LOC_Os05g33600, LOC_Os03g53310, LOC_Os12g08760, LOC_Os05g05680, LOC_Os03g53190, LOC_Os08g27720, LOC_Os03g27080, LOC_Os02g19550, LOC_Os02g35720, LOC_Os01g45720, LOC_Os01g64780, LOC_Os03g58900, LOC_Os12g38490, LOC_Os04g46190, LOC_Os01g71230, LOC_Os10g39770, LOC_Os07g27960, LOC_Os09g32500, LOC_Os03g51080, LOC_Os07g20410, LOC_Os01g41240, LOC_Os11g37080, LOC_Os06g35160, LOC_Os04g37690,
LOC_Os01g06590, LOC_Os04g54810, LOC_Os09g39440, LOC_Os05g01710, LOC_Os06g03860, LOC_Os06g12530, LOC_Os08g36970, LOC_Os09g01000, LOC_Os08g38710, LOC_Os03g59180, LOC_Os02g32520, LOC_Os05g04700, LOC_Os02g51750, LOC_Os07g42950, LOC_Os05g38520, LOC_Os08g40610, LOC_Os07g39270, LOC_Os09g08430, LOC_Os05g40820, LOC_Os11g13880, LOC_Os06g01700, LOC_Os11g18170, LOC_Os02g07910, LOC_Os02g40880, LOC_Os07g39710,
LOC_Os12g13290, LOC_Os04g56520, LOC_Os02g52840, LOC_Os05g01600, LOC_Os08g06040, LOC_Os08g09180, LOC_Os06g03800, LOC_Os04g52361, LOC_Os05g46460, LOC_Os01g66130, LOC_Os03g36960, LOC_Os08g27070, LOC_Os06g49640, LOC_Os10g35720, LOC_Os03g58630, LOC_Os10g23900, LOC_Os08g14880, LOC_Os04g05010, LOC_Os03g31310, LOC_Os09g19734, LOC_Os07g45060, LOC_Os06g45640, LOC_Os07g34260, LOC_Os01g58870, LOC_Os08g44860,
LOC_Os02g27950, LOC_Os11g34270, LOC_Os03g17520, LOC_Os08g38910, LOC_Os04g37790, LOC_Os05g45950, LOC_Os01g67850, LOC_Os02g08100, LOC_Os02g08090, LOC_Os01g51430, LOC_Os07g47460, LOC_Os03g59740, LOC_Os02g30180, LOC_Os01g64280, LOC_Os06g14190, LOC_Os01g52890, LOC_Os03g17000, LOC_Os08g28230, LOC_Os05g34770, LOC_Os03g20720, LOC_Os06g01370, LOC_Os12g17910, LOC_Os02g38160, LOC_Os03g32230, LOC_Os10g39660,
LOC_Os10g34170, LOC_Os06g11490, LOC_Os01g51360, LOC_Os03g59580, LOC_Os06g10670, LOC_Os03g17240, LOC_Os04g48270, LOC_Os01g12670, LOC_Os12g13640, LOC_Os01g58039, LOC_Os04g58250, LOC_Os10g28060, LOC_Os05g41780, LOC_Os01g17020, LOC_Os03g30920, LOC_Os01g09200, LOC_Os11g29870, LOC_Os12g19381, LOC_Os04g53760, LOC_Os07g09970, LOC_Os02g07709, LOC_Os02g24020, LOC_Os07g48810, LOC_Os01g07070, LOC_Os02g53750,
LOC_Os05g44922, LOC_Os01g04370, LOC_Os11g19100, LOC_Os10g37210, LOC_Os02g29550, LOC_Os03g06480, LOC_Os06g01360, LOC_Os04g57550, LOC_Os01g04330, LOC_Os03g16400, LOC_Os02g47600, LOC_Os01g67220, LOC_Os01g56240, LOC_Os05g05710, LOC_Os10g19970, LOC_Os08g21840, LOC_Os05g38230, LOC_Os01g49490, LOC_Os07g01370, LOC_Os02g02524, LOC_Os04g37670, LOC_Os10g39700, LOC_Os03g18530, LOC_Os06g34120, LOC_Os07g09670,
LOC_Os05g01994, LOC_Os03g44620, LOC_Os11g05570, LOC_Os08g33100, LOC_Os05g38660, LOC_Os01g59600, LOC_Os10g31330, LOC_Os09g27960, LOC_Os01g38530, LOC_Os09g34180, LOC_Os08g45180, LOC_Os07g06950, LOC_Os06g49660, LOC_Os07g39870, LOC_Os07g12910, LOC_Os01g02139, LOC_Os02g48080, LOC_Os06g04500, LOC_Os10g22330, LOC_Os04g54564, LOC_Os12g03740, LOC_Os06g23440, LOC_Os08g42580, LOC_Os06g34790, LOC_Os10g39820,
LOC_Os05g41990, LOC_Os07g43940, LOC_Os01g66330, LOC_Os01g50310, LOC_Os06g48680, LOC_Os09g35730, LOC_Os03g49600, LOC_Os10g32970, LOC_Os08g33720, LOC_Os08g03420, LOC_Os08g33940, LOC_Os02g55080, LOC_Os07g33898, LOC_Os02g36940, LOC_Os06g06790, LOC_Os04g52500, LOC_Os05g40770, LOC_Os03g24184, LOC_Os07g44410, LOC_Os11g11980, LOC_Os12g02040, LOC_Os11g04409, LOC_Os07g08790, LOC_Os05g03610, LOC_Os03g27010,
LOC_Os02g48980, LOC_Os01g68650, LOC_Os07g11060, LOC_Os07g27930, LOC_Os01g44210, LOC_Os02g10040, LOC_Os04g37490, LOC_Os07g08340, LOC_Os02g52920, LOC_Os09g30160, LOC_Os04g31030, LOC_Os01g57420, LOC_Os05g13370, LOC_Os05g37250, LOC_Os02g08490, LOC_Os12g10730, LOC_Os01g37810, LOC_Os01g56360, LOC_Os05g45050, LOC_Os12g41220, LOC_Os01g04590, LOC_Os03g08550, LOC_Os05g48320, LOC_Os11g02350, LOC_Os07g07610,
LOC_Os03g28400, LOC_Os05g01030, LOC_Os02g39180, LOC_Os12g44060, LOC_Os08g02640, LOC_Os07g26440, LOC_Os04g59420, LOC_Os09g32680, LOC_Os05g24970, LOC_Os04g47370, LOC_Os07g29620, LOC_Os11g05170, LOC_Os09g24540, LOC_Os07g32680, LOC_Os11g03370, LOC_Os01g48420, LOC_Os01g72530, LOC_Os02g54340, LOC_Os01g15600, LOC_Os01g05830, LOC_Os06g07969, LOC_Os06g48160, LOC_Os02g02050, LOC_Os09g27010, LOC_Os04g45690,
LOC_Os03g15080, LOC_Os01g03340, LOC_Os02g32160, LOC_Os03g48626, LOC_Os01g68060, LOC_Os03g45730, LOC_Os03g61010, LOC_Os04g52164, LOC_Os04g43820, LOC_Os05g32170, LOC_Os10g19910, LOC_Os02g39930, LOC_Os03g55600, LOC_Os07g26700, LOC_Os07g01870, LOC_Os11g01530, LOC_Os11g27799, LOC_Os03g38960, LOC_Os01g71090, LOC_Os03g32470, LOC_Os03g14980, LOC_Os05g44600, LOC_Os12g35670, LOC_Os09g10201, LOC_Os04g40310,
LOC_Os06g03580, LOC_Os05g36160, LOC_Os03g27290, LOC_Os03g58040, LOC_Os03g11590, LOC_Os01g51120, LOC_Os11g13820, LOC_Os06g05180, LOC_Os04g44500, LOC_Os01g14070, LOC_Os03g48950, LOC_Os06g49320, LOC_Os11g01154, LOC_Os05g23393, LOC_Os05g06770, LOC_Os01g52530, LOC_Os10g32550, LOC_Os01g22370, LOC_Os01g62130, LOC_Os01g61060, LOC_Os10g30600, LOC_Os05g46750, LOC_Os12g10720, LOC_Os04g32660, LOC_Os06g03940,
LOC_Os03g47530, LOC_Os07g32800, LOC_Os09g33680, LOC_Os02g47010, LOC_Os02g31030, LOC_Os04g56654, LOC_Os01g32460, LOC_Os01g07720, LOC_Os02g56560, LOC_Os03g63999, LOC_Os01g04350, LOC_Os07g36410, LOC_Os04g56640, LOC_Os09g29380, LOC_Os08g03520, LOC_Os04g11980, LOC_Os01g14020, LOC_Os09g31478, LOC_Os01g13060, LOC_Os03g34040, LOC_Os06g48040, LOC_Os07g05480, LOC_Os02g56380, LOC_Os04g46130, LOC_Os12g40180,
LOC_Os01g10820, LOC_Os11g44810, LOC_Os05g03190, LOC_Os06g27830, LOC_Os03g44560, LOC_Os05g13810, LOC_Os08g44360, LOC_Os10g25000, LOC_Os09g20660, LOC_Os02g51730, LOC_Os11g02080, LOC_Os10g13914, LOC_Os01g02880, LOC_Os03g40100, LOC_Os10g36480, LOC_Os11g05880, LOC_Os03g63370, LOC_Os03g12470, LOC_Os10g04580, LOC_Os03g14950, LOC_Os03g14130, LOC_Os10g39120, LOC_Os07g30970, LOC_Os03g04570, LOC_Os01g60860,
LOC_Os01g67860, LOC_Os04g45610, LOC_Os03g57040, LOC_Os04g59040, LOC_Os03g07170, LOC_Os07g05470, LOC_Os05g40010, LOC_Os03g18160, LOC_Os09g34310, LOC_Os05g44130, LOC_Os09g28160, LOC_Os01g47330, LOC_Os03g16920, LOC_Os06g40080, LOC_Os01g55270, LOC_Os03g46440, LOC_Os07g40290, LOC_Os07g37610, LOC_Os07g42395, LOC_Os05g37130, LOC_Os02g47620, LOC_Os01g74152, LOC_Os01g06740, LOC_Os08g16559, LOC_Os07g01990,
LOC_Os11g39130, LOC_Os03g08360, LOC_Os01g69080, LOC_Os06g45060, LOC_Os01g66270, LOC_Os01g51410, LOC_Os07g47700, LOC_Os06g04800, LOC_Os07g38170, LOC_Os02g24330, LOC_Os03g03700, LOC_Os05g36260, LOC_Os04g39110, LOC_Os01g33020, LOC_Os12g37960, LOC_Os01g73120, LOC_Os09g31482, LOC_Os07g45064, LOC_Os03g15910, LOC_Os01g57840, LOC_Os01g04930, LOC_Os11g38990, LOC_Os05g07120, LOC_Os05g01250, LOC_Os01g62870,
LOC_Os05g33140, LOC_Os07g07974, LOC_Os06g08140, LOC_Os03g08320, LOC_Os04g12970, LOC_Os12g42180, LOC_Os03g03510, LOC_Os04g54830, LOC_Os11g06760, LOC_Os01g04620, LOC_Os04g16722, LOC_Os05g46500, LOC_Os10g33855, LOC_Os01g45530, LOC_Os08g41300, LOC_Os08g42440, LOC_Os01g63854, LOC_Os03g25390, LOC_Os10g33450, LOC_Os10g27220, LOC_Os09g36220, LOC_Os05g39320, LOC_Os05g38640, LOC_Os08g02230, LOC_Os01g14690,
LOC_Os01g27580, LOC_Os08g35760, LOC_Os07g31300, LOC_Os02g43760, LOC_Os03g38359, LOC_Os05g34720, LOC_Os01g62060, LOC_Os09g07380, LOC_Os02g38050, LOC_Os06g50950, LOC_Os03g57580, LOC_Os05g40890, LOC_Os09g38840, LOC_Os01g04200, LOC_Os08g34900, LOC_Os05g23740, LOC_Os06g24711, LOC_Os02g35144, LOC_Os02g46420, LOC_Os08g23180, LOC_Os02g07480, LOC_Os02g57120, LOC_Os11g35420, LOC_Os03g07100, LOC_Os05g49770,
LOC_Os06g21590, LOC_Os05g33270, LOC_Os04g56470, LOC_Os02g12650, LOC_Os07g43730, LOC_Os06g16390, LOC_Os02g03020, LOC_Os04g19684, LOC_Os03g28160, LOC_Os01g63890, LOC_Os08g33210, LOC_Os03g49490, LOC_Os01g47780, LOC_Os04g51150, LOC_Os11g41875, LOC_Os03g58204, LOC_Os02g16620, LOC_Os08g14320, LOC_Os06g47270, LOC_Os06g05130, LOC_Os02g01450, LOC_Os07g47630, LOC_Os05g38250, LOC_Os06g07080, LOC_Os12g07650,
LOC_Os03g21664, LOC_Os11g25780, LOC_Os07g09600, LOC_Os07g22730, LOC_Os09g31180, LOC_Os01g59870, LOC_Os10g25420, LOC_Os06g04230, LOC_Os07g31340, LOC_Os01g03940, LOC_Os01g07870, LOC_Os04g33060, LOC_Os01g03390, LOC_Os07g47180, LOC_Os06g51420, LOC_Os01g61230, LOC_Os02g30410, LOC_Os12g43670, LOC_Os02g44320, LOC_Os05g38264, LOC_Os07g46340, LOC_Os01g42260, LOC_Os01g22249, LOC_Os02g24642, LOC_Os04g37880,
LOC_Os08g41710, LOC_Os03g57520, LOC_Os02g50730, LOC_Os03g58980, LOC_Os02g02840, LOC_Os03g60920, LOC_Os12g02080, LOC_Os01g33060, LOC_Os01g42410, LOC_Os02g36880, LOC_Os01g43540, LOC_Os06g06115, LOC_Os06g11090, LOC_Os04g36750, LOC_Os08g27090, LOC_Os08g31940, LOC_Os06g01770, LOC_Os06g07780, LOC_Os05g50100, LOC_Os01g65690, LOC_Os06g05510, LOC_Os06g40120, LOC_Os01g64470, LOC_Os01g55780, LOC_Os01g12650,
LOC_Os05g46200

Cell type: leaf epidermis, leaf
Plant Ontology: PO:0006016
